# triazolam

Organism: Homo sapiens
Source: DrugCentral

Targets (15):
- GABRB2 (gamma-aminobutyric acid type A receptor subunit beta2): positive allosteric modulator; mechanism of action; pKi 9.155; ion channel
- GABRA6 (gamma-aminobutyric acid type A receptor subunit alpha6): positive allosteric modulator; mechanism of action; pKi 9.1; ion channel
- GABRA4 (gamma-aminobutyric acid type A receptor subunit alpha4): positive allosteric modulator; mechanism of action; pKi 9.1; ion channel
- GABRB1 (gamma-aminobutyric acid type A receptor subunit beta1): positive allosteric modulator; mechanism of action; pKi 9.1; ion channel
- GABRD (gamma-aminobutyric acid type A receptor subunit delta): positive allosteric modulator; mechanism of action; pKi 9.1; ion channel
- GABRA2 (gamma-aminobutyric acid type A receptor subunit alpha2): positive allosteric modulator; mechanism of action; pKi 9.229; ion channel
- GABRG1 (gamma-aminobutyric acid type A receptor subunit gamma1): positive allosteric modulator; mechanism of action; pKi 9.1; ion channel
- GABRA1 (gamma-aminobutyric acid type A receptor subunit alpha1): positive allosteric modulator; mechanism of action; pKi 9.155; ion channel
- GABRB3 (gamma-aminobutyric acid type A receptor subunit beta3): positive allosteric modulator; mechanism of action; pKi 9.229; ion channel
- GABRA3 (gamma-aminobutyric acid type A receptor subunit alpha3): positive allosteric modulator; mechanism of action; pKi 8.845; ion channel
- GABRG2 (gamma-aminobutyric acid type A receptor subunit gamma2): positive allosteric modulator; mechanism of action; pKi 9.155; ion channel
- GABRG3 (gamma-aminobutyric acid type A receptor subunit gamma3): positive allosteric modulator; mechanism of action; pKi 8.638; ion channel
- PTAFR (platelet activating factor receptor): pKi 5.879; gpcr
- GABRA5 (gamma-aminobutyric acid type A receptor subunit alpha5): positive allosteric modulator; mechanism of action; pKi 9.02; ion channel
- CYP3A4 (cytochrome P450 family 3 subfamily A member 4): pKi 4.27; enzyme
